PMC2575825__F9
Homo sapiens, Harmonizome dataset PFOCR Pathway Figure Associations 2024

Redox-sensitive steps in hypothetical redox signaling pathways (Pathway Figure Optical Character Recognition, )

Study: PMC2575825
Link: https://pfocr.wikipathways.org/figures/PMC2575825__F9.html
Set type: pathway
Association: protein-pathway associations extracted from figures in published literature
Measurement: association by literature curation

Genes (7):
EGFR, IGF1, NOX5, PTEN, SRC, TGFA, TLR4
